# impaired platelet aggregation

Organism: Homo sapiens
Source: Harmonizome dataset GWASdb SNP-Phenotype Associations
Set type: phenotype
Association: gene-phenotype associations by manual GWAS curation
Measurement: genetic association by data aggregation from genome-wide association and other genetic association studies

An abnormality in the rate and degree to which platelets aggregate after the addition of an agonist that stimulates platelet clumping. Platelet aggregation is measured using aggregometer to measure the optical density of platelet-rich plasma, whereby platelet aggregation causes the plasma to become more transparent. (Human Phenotype Ontology, HP_0003540)

Genes (14):
- PEAR1 (platelet endothelial aggregation receptor 1)
- GLIS3 (GLIS family zinc finger 3)
- LDLRAD4 (low density lipoprotein receptor class A domain containing 4)
- MME (membrane metalloendopeptidase)
- IPCEF1 (interaction protein for cytohesin exchange factors 1)
- LDHAL6A (lactate dehydrogenase A like 6A)
- PCGF5 (polycomb group ring finger 5)
- ANKS1B (ankyrin repeat and sterile alpha motif domain containing 1B)
- ZNF583 (zinc finger protein 583)
- NEURL1 (neuralized E3 ubiquitin protein ligase 1)
- CASC15 (cancer susceptibility 15)
- IRAG1 (inositol 1,4,5-triphosphate receptor associated 1)
- SGCZ (sarcoglycan zeta)
- KCNQ1 (potassium voltage-gated channel subfamily Q member 1)

Link: http://jjwanglab.org/gwasdb/gwasdb2/gwasdb2/go_trait/HP:0003540
